Organism: Homo sapiens
Source: Enrichr library Rummagene transcription factors
Set type: gene sets mined from supplementary tables of open-access papers
Resource: https://rummagene.com/

Genes (10):
CREB1, ELF1, FOSL2, HDAC1, MAX, NFIC, POU2F2, SP4, STAT5A, TRIM28

Gene set: PMC7426400-Data Sheet 1.docx-25-ARID3A ARID3A
Study: PMC7426400
